Organism: Homo sapiens
Source: DisGeNET, all sources
Class: Neoplastic Process

Score 0.3 or more (7):
EZH2 PIK3CA PTPN11 PTEN MEN1 RAC1 NOTCH2

Score 0.1 to 0.3 (39):
PARP1, AKT1, ARR3, BCL2, BRAF, CASR, CD19, CDKN2A, CEACAM5, CXADR, EGF, EGFR, ERBB2, FOLH1, HIF1A, IDH1, IL2, KDR, KIT, MET, NTRK1, PDCD1, ABCB1, PIK3CB, PIK3CD,
PIK3CG, PRKAR1A, SPG7, STAT3, TNF, TP53, VEGFA, NR1I3, TRIM13, SETD2, CD274, COL18A1, MIR21, CXADRP1

Score below 0.1, mostly text-mined (1099):
ALK, CD44, CTLA4, KRAS, WT1, EIF4E, ERBB3, MCL1, MDM2, MAP2K7, PTGS2, HMGA2, CA9, COL11A2, CSF2, CTAG1B, F3, CXCL8, TNFRSF9, CD82, MYC, NOTCH1, LGMN, TRBV20OR9-2, TPM3,
MSLN, RASSF1, CTAG1A, MIR210, BMI1, RUNX3, CDK9, CHEK1, CSF3, EPHA2, EPO, FGF2, HGF, IGF1, MT1E, NT5E, PAEP, PIM1, TERT, TYMS, TNFSF10, PROM1, TBC1D9, PART1, KRT20,
CHPT1, DHDDS, ALB, CCND1, BRCA2, RUNX1, TYMP, FGFR4, FOXM1, FLT1, MTOR, HMOX1, IDH2, IL6, LCN2, KMT2A, MMP9, PLG, POU5F1, MAPK3, RET, CXCL12, CXCR4, BCL10, CHD1L,
SCO2, HPSE, KLRK1, KDM1A, HAVCR2, LINC01194, MIR155, POU5F1P3, POU5F1P4, KLRC4-KLRK1, ABL1, ADAM10, XIAP, FAS, BTK, CDKN2B, CCR7, CYP2B6, ATN1, EPAS1, ESR1, MECOM, FGFR1, FGFR2, FHIT,
FOLR1, FUS, IFNG, IDO1, ITGAE, LOX, EPCAM, MRC1, MYCN, NFE2L2, NPM1, PECAM1, PML, RAF1, S100A4, SPP1, KMT2D, ABCG2, BRD4, SMUG1, NOC2L, FOXP3, TNFRSF12A, LAPTM4B, PDCD1LG2,
CD24, COMMD3-BMI1, ADM, APEX1, ATM, BCL3, BCR, BSG, MS4A1, CD28, CD40LG, CD47, CDH1, CDK2, CDK4, CEACAM3, CEACAM7, CHI3L1, CCR4, CSF1, CSF1R, CTNND1, CTSB, NQO1, ENG,
EPHA3, EPHB2, ETV6, FAP, FLI1, FOLR2, GPC3, NR3C1, IRF8, IFNB1, IK, IL7, IL10, IL15, IL18, JAK2, LAG3, STMN1, MCAM, MUC1, PNP, YBX1, NTRK3, ROR1, PDGFRB,
SERPINF1, PLAU, PLK1, PPARG, PTPA, MAPK1, PSG2, PTHLH, ROS1, SATB1, CCL5, SLC5A5, SNCG, FSCN1, SST, STAT5B, AURKA, TAFAZZIN, THAS, EZR, WEE1, NSD2, DYRK3, KMT2B, ABI1,
TUBB3, TACC3, CHEK2, ZHX2, BRMS1, EML4, IMPACT, CD248, PCDH10, IL21, PGBD5, CD276, BRMS1L, MTDH, DNER, CTHRC1, MALAT1, MIR139, MIR34A, MIR17HG, PIM3, CRNDE, AFP, AKT2, ALOX15,
ATF1, ATF4, AXL, BCL6, BDNF, BMX, BNIP3, BRCA1, TSPO, CASP3, CD6, TNFRSF8, CD34, CD38, ENTPD5, CD40, CD63, CD69, CD74, CDA, CDKN1B, CHGA, CLDN3, CRYAB, CRYZ,
CSE1L, CTBP1, CTNNB1, CYLD, DAPK1, DCK, GADD45A, DDIT3, DDX1, TIMM8A, DLX2, DPP4, DPYD, DTYMK, EFNB2, EGR1, ELN, EMP3, ERG, ETS1, EWSR1, FANCA, PTK2B, FASN, FGFR3,
FOXO3, FLII, FLOT2, FLT3, FN1, GABPA, GEM, GLS, GNAS, GTF2H1, HCLS1, HIC1, HLA-A, HLA-C, HLA-DOA, HSF1, CFI, IGF2, IL1B, IL2RB, IL4, IL9, CXCR2, IL17A, ILK,
KPNA2, KRT19, LGALS9, LOXL2, TACSTD2, SMAD4, MBL2, MDK, MGMT, CD99, MLH1, CD200, ABCC1, MYH9, NBN, NCAM1, NEDD9, NFATC2, NGF, NHS, NOTCH3, OMP, OSBP, P2RX7, SERPINE1,
PRKN, PDGFRA, PPIA, MAP2K1, EIF2AK2, HTRA1, PVR, SAI1, CCL2, CXCL11, SET, SIM2, SLC2A1, SLC16A1, SLC22A3, SMARCA1, SMARCB1, SOAT1, SOX9, SPARC, SSTR2, STAT5A, TAC1, TAT, TEAD1,
TFRC, TK1, TLR4, TNFRSF1B, TP73, NR1H2, VIM, ZNF143, DEK, TFPI2, MLLT10, MLRL, CUL4B, TNFSF11, TNFSF13, SPHK1, SQSTM1, DCLK1, SLIT2, LONP1, BCAR1, APOBEC3B, HDAC9, HDAC6, SH2B3,
STAG1, YAP1, CIB1, KHDRBS1, NES, RALBP1, IL24, UBE2C, USP22, PRAME, NUP62, DKK3, TMEM97, NOX4, DCTN4, ZBTB7A, TLR9, DLL4, AKIRIN2, CHFR, CIP2A, GOLPH3, MARCKSL1, WLS, ARHGAP24,
TCHP, FOXQ1, SLC46A1, RBM45, TMEM37, SIRPA, ZEB1-AS1, RICTOR, MACC1, MIR19A, MIR29A, UCA1, HOTAIR, TMX2-CTNND1, H3P10, NAT2, ACLY, ACTB, ACVRL1, ADA, ADCYAP1, ADORA2A, AGT, AGTR1, AHR,
ALDH1A1, ALOX12, BIN1, ANG, ANK1, ANPEP, ANXA5, ANXA13, AOX1, APC, BIRC2, APOA1, ASNS, ZFHX3, ATP7A, ATR, ATRX, BAAT, BNIP3L, FOXL2, BPI, BST2, BTG1, DDR1, CALCR,
CALM1, CALM2, CALM3, CAMP, CAPNS1, CASP1, CASP8, CASP9, CAT, RUNX2, KRIT1, CCNB1, CD1D, CD247, CD8A, ENTPD1, CD68, CD70, CD151, CDC20, CDC25C, CDR2, CENPA, CHGB, CHKB,
CHM, CHRM3, CCR6, COL4A2, KLF6, SLC31A1, CLDN4, CREBBP, CRP, CRYGD, CSF3R, CSNK2A1, CSPG4, CTAA1, CUX1, CX3CR1, CYP1A1, CYP3A4, CYP3A5, CD55, DAP, DCC, DCR, DCX, DES,
DHCR24, DHPS, DNMT1, DOK1, DUSP1, DUSP7, S1PR1, EFNA2, EIF4EBP1, EIF4G1, EIF4G2, CTTN, EP300, EPHA1, EPOR, EPS8, ERBB4, ERCC1, ERCC4, ETFA, ETV5, F2R, F10, FANCD2, FAT1,
FCGR1A, FES, FGF13, FKBP4, FKBP5, FOXO1, MLANA, FLT4, FRA6F, GAPDH, GATA1, GCNT1, GDNF, GFAP, GFI1, CXCR3, GPT, GPX3, GRB7, GSTP1, GSTT1, GUSB, GZMB, H2AX, NRG1,
HK1, HK2, HLA-DRB1, HLA-G, HMGA1, NR4A1, HOXA9, HOXA11, HOXA13, HP, HPR, HSPA5, HSPA9, HSP90AA1, HSP90AB1, HSPD1, TNC, ICAM1, ICAM2, IFI27, IFN1@, IFNA1, IFNA8, IFNA13, IGFBP2,
IGFBP3, IGFBP7, CCN1, IGKC, IL1A, IL1RN, IL2RA, IL4R, CXCR1, IL16, INHBA, CXCL10, INSM1, ITGA6, IRF1, IRS1, ISG20, ITGA1, ITIH1, JARID2, KIR3DL1, KIF11, KIF22, KRT18, L1CAM,
LEP, LGALS1, LIMS1, LMNA, LMO2, LNPEP, LRP2, CYP4F3, LY75, MAGEA1, MAGEA3, MCC, ME2, MEF2D, CXCL9, MME, MMP1, MMP2, MMP8, MMP13, MMP14, MSH2, MSI1, MSMB, MSN,
MT-CO2, MTHFR, MTTP, MUC4, MYB, MYD88, MYL4, NEDD8, NEK2, NEU1, NFKB1, NME1, NNMT, NOS3, CCN3, NTRK2, ROR2, NTS, NTSR1, PCSK6, PAK1, PAX3, PAX5, PCNA, PCYT1A,
PDK1, PGGT1B, SERPINB6, SERPINE2, PIN1, PKM, PLAG1, PLCD1, PLRG1, PON1, PON2, POR, PPA1, PPL, PPP1R1A, PRKAA1, PRKAA2, PRKAB1, MAP2K6, PSPN, PSMD2, PSMD4, PSMD9, PSPH, PTPRC,
NECTIN2, PVT1, RAG2, RARA, RARB, RARRES1, PLAAT4, RASGRF1, RB1, RECQL, REG1A, RNASE3, ROBO1, RPS6, RPS6KA3, RPS19, RREB1, CCL11, CCL21, SDCBP, SDHD, SEMG1, SFRP1, SFRP2, SHMT1,
PMEL, SKP2, SLC1A3, SNAI2, SMPD1, SP1, SP3, SPINK1, SPN, SRC, SRY, SSR1, STAT6, STK11, STXBP3, SYK, TBX1, TCEA1, TCF3, ZEB1, TEK, TF, TFAM, TFF1, TGFB1,
TGFBI, TGFBR1, THBD, THBS1, TIAM1, TIMP1, TIMP3, TLR1, TLR3, TMF1, CLEC3B, TNFAIP3, TNNT1, TOP2A, TPM1, TRAF1, TSG101, PHLDA2, TTN, TTR, TWIST1, TNFRSF4, TYR, UBE2V1, UGT2B17,
UCK2, UMPS, UPP1, VCP, VHL, VWF, WAS, WNT5A, XPO1, XRCC1, YWHAZ, ZFX, LUZP1, PRDM2, PTP4A1, SCG2, TUSC3, PTP4A2, FGF23, TCL1A, NRIP1, TAM, USP9X, SMC1A, BAP1,
SPOP, RAE1, PPM1D, PPFIA1, ELP1, KHSRP, SOCS1, DYNLL1, ABCC3, MBTPS1, TNFSF12, ADAM15, ADAM9, TNFRSF6B, TNFRSF18, TNFRSF10D, TNFRSF10B, TRIM24, CES2, NRP2, TSC22D1, PER2, FUBP1, MBD2, USP13,
DOK2, CLDN10, MTA1, ATG12, NEURL1, HACD1, AURKB, MYO18A, IL32, MFHAS1, KLF4, ADIPOQ, LPXN, EIF4E2, ROCK2, ADAMTS4, AKAP12, CARTPT, TCL1B, SNCAIP, RGS6, TOX, KEAP1, SETDB1, KIF14,
DLEC1, FGF19, BCL2L11, PARP2, DNAJB6, TSPAN1, KIF20A, TRAP1, PDZK1IP1, RBM5, FLOT1, RIDA, ABCC4, STUB1, DNAJA2, IKZF1, IRF9, DLC1, MYL9, PIAS3, SPON2, PRMT5, CFDP1, CAP1, SEMA4D,
ZNRD2, AGR2, SLU7, MRPL28, SORBS1, SLCO1B1, PDPN, POSTN, CD226, DCTN6, TNFSF13B, STAG2, PLAC1, CCR9, LILRB1, SMR3B, SUB1, MLLT11, FERMT2, KIF2C, CNMD, PRDM5, IL1RAPL1, PTP4A3, PSIP1,
WIF1, TREX1, TUSC2, CBX3, MMRN1, KIN, TPX2, PEG10, PLXND1, ARC, ICOSLG, ZNF629, DICER1, SIRT1, RIGI, FAM215A, C3CER1, OSBP2, LETMD1, LRIG1, HERC4, PRPF31, IFT172, FBXO5, HSPB8,
AGO1, DNAJC2, ACAD8, SIGLEC7, LAMP3, PDCD4, RBMS3, HPGDS, RABGEF1, SGSM3, TRIB2, NXT1, TBK1, UHRF1, ICOS, HILPDA, OBP2A, G0S2, PLA2G3, IL22, GEMIN4, TMED7, ING4, HSPA14, KCNK9,
CSAD, TRPV2, GDE1, GINS2, ERAP1, EPB41L4A-DT, UGT1A1, MED18, RNF43, QRSL1, FBXW7, HJURP, ZNF331, TRPV6, DDX43, NLRP2, HHAT, PBK, UNC45A, SULF2, ZNF253, TMPRSS4, EXOSC5, PMEPA1, ACKR3,
PDXP, PDSS2, PLXDC1, CD177, PELI1, SALL4, NCEH1, PRX, HES4, OPRPN, KMT2C, NTN4, GAS5, CLSPN, ROBO3, SOX17, CENPH, TRPM8, DERL1, MMP28, FSD1, TCTN1, VTCN1, RTL10, CCDC51,
LIN28A, VASH2, CAMKMT, ZNF671, NANOG, ASRGL1, CEP63, CEP70, ZNF436, ZBP1, SLC38A1, MAGED4B, SOX7, FERMT3, FSD1L, HDAC10, DOT1L, RNASE7, FOXD2-AS1, C19orf48P, RITA1, DNAJC14, NKD1, TSLP, STARD13,
CYTOR, AZIN2, ARL11, TWIST2, MSI2, LRRC15, SLCO6A1, BPIFA2, GCNT7, CTCFL, DYNLL2, ZNF569, IL23R, PDIK1L, CMTM8, FEZF1-AS1, C16orf82, ARID2, HMGA1P1, DOK6, FOXK1, CASC2, PTF1A, NEAT1, CLEC9A,
ZNF763, BTBD8, TUSC7, BLACE, GADL1, TICAM2, GSTK1, ASPG, USP17L2, PEDS1, PEDS1-UBE2V1, LIN28B, USP17L9P, LIAT1, MIRLET7A3, MIRLET7C, MIR100, MIR107, MIR10B, MIR125A, MIR137, MIR141, MIR145, MIR15A, MIR17,
MIR18A, MIR183, MIR192, MIR19B1, MIR20A, MIR200C, MIR203A, MIR206, MIR223, MIR224, MIR27A, MIR29B1, MIR29B2, MIR92A1, MIR98, TNFSF12-TNFSF13, ZFAS1, MIR338, MIR373, MIR375, HNP1, MIR494, XAGE1B, XAGE1A, MIR650,
MAGED4, USP17L24, USP17L25, USP17L26, USP17L27, USP17L28, USP17L29, USP17L30, VTRNA2-1, MIR935, TMC6, TMED7-TICAM2, ALL1, MIR3151, HOTAIRM1, CCAT1, LY75-CD302, TP53COR1, CERNA3, MTCO2P12, LOC108004545, LINC02605, H3P9, H3P23

Disease: Solid Neoplasm
UMLS: C0280100
